ribonucleoside diphosphate catabolic process (GO:0009191)
Mus musculus, miEAA, GO Annotations indirect mature

microRNAs (10):
mmu-miR-124-3p, mmu-miR-149-5p, mmu-miR-17-5p, mmu-miR-1901, mmu-miR-19b-3p, mmu-miR-26a-5p, mmu-miR-3089-5p, mmu-miR-5106, mmu-miR-742-3p, mmu-miR-758-3p
